Transcription factor: MAZ (MYC associated zinc finger protein)
Species: Homo sapiens
Database: ChEA3 tissue library, other lower GI
Content: genes co-expressed with the factor in samples of this tissue

Co-expressed genes (300):
PPP1R9B, OS9, RAB1B, SH3BP1, E2F4, POLDIP2, BAHD1, RP11-1036E20.7, NEURL4, CDK5R2, PCBP1, FBXL19, ZNF710, PINK1, TSPEAR, NKX2-2, AMPD2, PCBP2, CDX1, FOXC2, ABHD16A, FIGNL2, PTMAP2, ZNF205, OVOL1,
PVALEF, C6orf47, TRABD2B, ILK, VPS11, ZBTB45P2, CAPN5, TMEM98, GFER, RP11-274B21.12, RP11-274B21.2, WFIKKN2, CHRM1, CICP4, XKR7, PDPK1, RETNLB, RPS21P1, AC213203.1, FBP2, SLC37A4, SKOR1, GREP1, WDTC1, RP11-250H24.2,
STRIP1, PDXDC1, PRAC2, GFOD3P, CADM3, SLC38A3, C20orf204, ZSWIM8, SPNS3, FOXD3, ACTN3, CPSF1P1, ACR, RCC1L, MYH2, CALML3, ZBED1, RPS9P1, LBX2, AL365273.1, SMIM10L2B, RP11-106M3.2, MYADML2, MALL, ISL2,
PIK3R6, NBPF7P, NUTM2A, CYP4F23P, RHOBTB2, RP11-403P17.5, ZBTB45P1, SPDYE18, SULT1A3, NUP210P3, RFPL1, RAB44, PTMAP4, AC090958.5, BEND3P3, OVCA2, CPLX3, FAM27B, TBC1D14, CDK3, RP11-723O4.3, TMEM238L, AC073464.7, SIGLEC17P, MYH1,
DNMT3L, RP11-141C7.2, PFN1P10, CTXN2, RP11-903H12.5, RP11-141C7.5, RP11-403F21.4, AC010642.2, PFN1P3, ADRB3, ENPP7P7, CDRT15P1, NBPF4, CSPG4P13, CICP16, PFN1P6, PFN1P9, AC027682.1, RP3-465N24.5, HNRNPA1P7, KRT89P, ANTXRL, AP003419.11, NBPF6, XXBAC-BPG181B23.6,
RP11-123K3.4, PFN1P4, FAM187B2P, NAA60, RP11-392E22.5, RP11-343C2.9, RP11-481L19.3, ENPP7P3, SNX18P2, LILRP2, RP11-425L10.1, API5P2, RP11-690I21.3, RP11-586K12.13, MANEAL, ALX3, RBMY2TP, KRTAP5-2, TRBV27, AC093724.2, RP11-12A20.13, HMGN2P47, CEACAM20, PPP2R2D, LMAN1L,
IL9R, GS1-600G8.4, SLC6A21P, RP11-478C6.2, RP11-231C14.6, VENTXP6, RP11-69H7.2, PPP1R2P1, RP11-1223D19.2, RP1-302G2.5, RP11-454P7.3, SLC25A24P1, RBMY2EP, ANTXRLP1, AC096579.13, OR10Y1P, AC005779.2, BPHL, RP11-481L19.2, AC114737.3, TRGV4, FAM74A3, SSPOP, RP11-505K9.4, ST3GAL1P1,
MOXD2P, CACNA1S, AC025263.3, GAPDHS, HCG22, LY6L, ENPP7P2, RP1-172N19.1, RP11-15B24.3, RP11-474N8.9, RP11-17M15.2, RP11-12A20.11, TRGV3, RP11-529I21.2, LRRC77P, MT1CP, ZBTB32, RP11-157L3.6, HSFY2, RP4-614O4.11, OR8B1P, AKR1C8, RP11-96C23.11, FADS2B, RPL23AP1,
RP11-440I14.4, TMEM247, CH17-478G19.2, SERPINA15P, NIPA2P1, AC243587.1, HMGN2P5, AC092573.2, SLC25A24P2, BMS1P21, RP11-23J9.6, GPR79P, FAM25A, NME2P1, PHB1P8, TRBV11-1, XX-FW81066F1.2, AC007228.8, OR5BA1P, IFITM4P, CTD-2134P3.2, BMS1P7, TRGV1, PDZK1P1, RP11-741G21.1,
ALPP, TRPM5, RP11-84A14.6, IFNWP19, R3HDML, GS1-259H13.13, IGHE, NBPF5P, RP11-193F5.4, RP11-23J9.3, HNRNPA1P33, IDSP1, GLUD1P6, RP5-875O13.7, TRGV5, KCNIP2, BET1L, PGAM2, RP11-508N22.9, RP11-403I13.9, MED28P7, C5orf67, SIGLEC22P, RP11-536C10.20, PAGE5,
IGKJ2, RP11-402G3.5, BTG1P1, RP11-495P10.9, ATXN3L, RP4-803A2.2, RP11-58C22.1, RP11-345F18.1, DBH, RP5-937E21.8, RP5-1059H15.1, RP11-214K3.25, AC130709.1, SULT1A1, CYP4F25P, TSPAN33, MSH5-SAPCD1, OR5BT1P, PKD1L3, MT1DP, OR8T1P, ABCB1, AC055876.1, RP11-384K6.6, AP005242.1,
CTC-479C5.6, HNRNPA1P9, RP11-77K12.5, TLX1, SEC16B, TRBV11-3, IGKC, SIGLEC6, TRGV2, OR2U1P, AGAP13P, RP11-885B4.2, LGALS9B, SPDYE12, REP15, CTC-295J13.3, SVIL2P, UBE2L2, FAM238A, RP11-368M16.7, CTD-2575K13.6, AF213884.1, BP-2171C21.2, RP13-210D15.9, MGAM2
